# distal myopathy Tateyama type

Organism: Danio rerio
Source: Alliance of Genome Resources disease annotations
Evidence codes: IEA electronic annotation

A distal myopathy that has material basis in heterozygous mutation in the caveolin-3 gene (CAV3) on chromosome 3p25.

Associated genes (1):
- cav3 (caveolin 3): implicated via orthology, IEA based on CAV3 (Hsa)

Identifier: DOID:0111191
Synonyms: distal muscular dystrophy Tateyama type; MPDT
Parent terms: is a autosomal dominant disease; is a distal myopathy; is a congenital structural myopathy
